Organism: Homo sapiens
Source: DisGeNET, all sources
Class: Disease or Syndrome

Score 0.1 to 0.3 (1):
- PRG4 (proteoglycan 4)

Score below 0.1, mostly text-mined (7):
- ABCC2 (ATP binding cassette subfamily C member 2)
- MEFV (MEFV innate immunity regulator, pyrin)
- TNNI3 (troponin I3, cardiac type)
- CNBP (CCHC-type zinc finger nucleic acid binding protein)
- SMUG1 (single-strand-selective monofunctional uracil-DNA glycosylase 1)
- IGHD1-14 (immunoglobulin heavy diversity 1-14 (non-functional))
- WBP2NL (WBP2 N-terminal like)

Disease: Pericarditis, Constrictive
UMLS: C0031048
